Relations of Homo sapiens MT1H in curated interaction databases, through Pathway Commons

MT1H interacts with DNAJC1 (IntAct) [PMID 14668352]; HNF1A (BIND) [PMID 14988562]; HNF4A (BIND) [PMID 14988562]; PLEKHA4 (BioGRID) [PMID 31091453]; RNF181 (BioGRID) [PMID 26398855]; SERPINB5 (BioGRID) [PMID 11788595]; SPINK7 (BIND/IntAct/BioGRID/HPRD) [PMID 12646258, 12970870].